Organism: Homo sapiens
Source: Enrichr library ENCODE Histone Modifications 2015
Set type: genes marked by a histone modification in a cell type, from ChIP-seq
Resource: http://genome.ucsc.edu/ENCODE/downloads.html

Genes (215):
RHOB, SNORD82, RPL18A, POU3F3, NPPA-AS1, TSPYL1, ARL4C, H3-3B, RPL8, BRD1, MIR451B, SNORD110, SNORD88A, SNORA5C, GPAA1, CDKN2AIP, KDM6B, FOS, THOC6, EIF4A2, LENG9, TRAPPC14, SNORA5A, CD24, GRAMD2A,
MIR150, HOXA9, RPL29, ELF3, SNORD139, MIR3648-1, SNORA28, SNORA63, SNORD65, MIR4745, MIR5047, MIR663A, EEF1A1, TUBB4B, SNORD119, MIR4653, SNORA13, MIR125A, UROD, RPS11, PHLDA1, LOC100505624, SNORA68, PTBP1, SNORA75,
PSMB4, MIR19B1, JUND, PLK2, SNORD38A, SNORD56, SNORD46, DDIT4, KRT10-AS1, MIR4658, SNORD12, CCN2, ADAMTS13, LOC148413, DDAH2, ACTG1, MIR451A, HLA-E, HECTD3, ZNF581, ZNF740, ZNF558, RPL37A, SNORD49A, SNORD86,
ACTB, SNORD34, MIR92A1, CCN1, RPL5, LOC284801, TXNIP, SNORA17B, SNORD12B, SNORD100, NOP56, TRAF7, MIR3926-1, THBS1, TMEM88, SNORD83A, CNTF, LINC00273, CIRBP-AS1, SNORD35B, MIR4273, DSE, MIR4647, MARCKSL1, MIR19A,
SNORD49B, LOC100130581, RBM15B, SNORD12C, PLIN2, RPS19, SNORA62, HCFC1R1, KRT18, IRF2BP2, EIF1, SNORA4, ZBTB20-AS1, LAG3, FZD2, SNHG29, PPP1R15A, EEF2, SNORA5B, SCARNA27, LAT, DYNLT4, IFITM3, FBRS, RNASEH2C,
UBC, MIR3687, CENPB, SNORA51, LOC641467, ZNF397, NAXE, MIR26B, DNAJB2, SNORD33, MIR144, SPACA6, MIR4732, SNORD2, MIR3064, MIRLET7E, SNORD22, MLLT10P1, SNORA17A, UBA52, SNORD19, LRATD2, SCD, SNORD88B, SNORA31,
MIR663B, RPS13, NFKBIA, KRT8, SNORD35A, RBM15, MIR1469, SNORD37, TSTD1, SNORD20, KAT5, EBLN2, ZNF281, DBI, SLC50A1, SNX16, MIR22, MIR1248, ABT1, SNORA33, MIR18A, SRSF5, PNMA8A, SNORD60, SNORD38B,
TSPYL5, SNORD83B, SNORD117, RPL18, ZNF354C, SNORD52, SNORD32A, PPDPF, CALR, GADD45B, RPS9, ZYX, MIR3188, SNORA9, CDC27, SNORD73A, ANKRD30BL, SNORA81, SNORD31, TMSB10, ATXN7L3B, SNORD72, MIR17, MIR1292, LOC100289511,
DDX56, LOC646862, MIR20A, YOD1, MIR3926-2, MIR3620, ATF4, TUBA1B, SNORD15B, TPM1, SNORD57, UBXN1, MIR3189, CSAD, MIR1282

Set: H3K36me3 kidney epithelial cell hg19
